Organism: Homo sapiens
Source: Alliance of Genome Resources disease annotations
Evidence codes: IAGP association of genotype and phenotype; IEA electronic annotation

Associated genes (1):
- TPM1 (tropomyosin 1): implicated via orthology, IEA based on Tpm1 (Mmu) | implicated, IAGP

Disease: hypertrophic cardiomyopathy 3
A familial hypertrophic cardiomyopathy that has material basis in heterozygous mutation in the alpha-tropomyosin gene (TPM1) on chromosome 15q22.
Identifier: DOID:0110309
Synonyms: cardiomyopathy familial hypertrophic 3; CMH3
Parent terms: is a familial hypertrophic cardiomyopathy
